# congenital nonspherocytic hemolytic anemia 5

Organism: Homo sapiens
Source: Rat Genome Database disease ontology annotations
Evidence codes: IAGP association of genotype and phenotype

A congenital nonspherocytic hemolytic anemia that has material basis in homozygous or compound heterozygous mutation in the HK1 gene, which encodes a form of hexokinase, on chromosome 10q22.

Genes annotated directly (1):
- HK1 (hexokinase 1): IAGP from ClinVar; IAGP from OMIM; IAGP from ClinVar PMID:25741868

Identifier: DOID:0051006
Synonyms: CNSHA5; HEMOLYTIC ANEMIA DUE TO HEXOKINASE DEFICIENCY; Hexokinase Deficiency Hemolytic Anemia; Nonspherocytic Hemolytic Anemia, due to Hexokinase Deficiency
Parent terms: is a autosomal recessive disease; is a congenital nonspherocytic hemolytic anemia; is a inherited metabolic disorder
